Gene list: abnormality of ion homeostasis
Species: Homo sapiens
Database: Harmonizome dataset GWASdb SNP-Phenotype Associations
Description: Abnormality of the homeostasis (concentration) of a monoatomic ion. (Human Phenotype Ontology, HP_0003111)
Link: http://jjwanglab.org/gwasdb/gwasdb2/gwasdb2/go_trait/HP:0003111
Set type: phenotype
Association: gene-phenotype associations by manual GWAS curation
Measurement: genetic association by data aggregation from genome-wide association and other genetic association studies

Genes (406):
CASR, TF, SELENBP1, MUC1, PCSK7, SIK3, PAFAH1B2, SIDT2, CSTA, PPCDC, EPHA6, CSMD1, ZPR1, RAB6B, TAGLN, TMPRSS6, HFE, SRPRB, TRPM6, APOA5, BUD13, APOA4, LUZP2, SHROOM3, ANK2,
MIX23, CA1, CYP24A1, CP, ARID1B, FAM162A, DGKD, CARS1, GCKR, SERPINF2, DOCK1, CD109, SLC17A1, PARP9, COL23A1, ANKS1B, KPNA1, NELL1, CDV3, THSD7A, MECOM, FAM13A, KCNQ5, WDR5B, SGCZ,
PRKN, TCF12, TFR2, FNTB, NFIB, PIGH, CARMIL1, LINC00536, TYR, WDR81, ABCG5, CCN4, ADRA1A, MDN1, RSPH1, TRAK1, TTC7B, LINC01588, PRMT7, KLHL13, TCERG1L, KLF12, TMEM132C, SDCBP2, AGBL1,
KIRREL1, SERPINA9, PLXDC2, MIR22HG, MAGI2, PARD3B, LRRC4C, PLEKHH2, AK5, PRPSAP2, C11orf40, MAD1L1, KIRREL3, DHX33, LRRC17, PYGB, RGS14, RUNX1, RFC3, TENM4, TUBA3C, LMBRD1, MX2, GPHN, EML5,
CPVL, DLG2, GHR, ARSB, HPCAL1, OPCML, GLIS3, PKD1L1, TAF15, SYT6, KIAA1217, SLCO3A1, NPAS2, SOX5, GLCE, CNTN6, UNC5C, SHC4, ITPR2, AKAP6, ST6GALNAC6, ACBD3, STOM, SERPINA5, TRIM6,
PLXNA4, SLIT3, ATXN1, JPH3, LNX1, GALNT18, RBFOX1, LRRC3B, COL27A1, PHIP, TTC27, CHN2, NCKAP5, GRM7, RALA, CEP120, SLC44A3, RHOBTB2, USP13, GAB1, OFCC1, CACHD1, RASSF6, SPOCK3, ZBTB20,
RPH3AL, LARGE1, SATB2, INPP5F, SBNO2, RIMS2, ZNF202, COPS9, PRICKLE2, CYLD, DTNA, SERAC1, FTO, COL28A1, ANO2, TMEM225, IRF6, VAT1L, YPEL2, VPS72, NTN1, RBM47, ING3, SLC37A1, CDIN1,
PTPN2, MSI2, MADCAM1, RNF152, FAM187B, ITGA11, SLC13A5, TMEM14A, BCKDHB, KYNU, ZNF415, TNFRSF10B, TMX4, MYO16, CPEB3, NRG3, BRSK2, ERC2, MUCL3, EGFLAM, ETS1, PBX3, TUBGCP3, RYR2, UTP25,
C13orf42, DLGAP1, ZNF676, TSPYL6, MYO1D, CUX2, ZBTB16, OR6T1, MS4A6A, MATN2, PLA2G4E, PTPRM, RYR3, DPYSL2, IMPA2, LRMDA, FIP1L1, PRKD1, LINC00189, PI4KB, CAPN13, SYTL2, ADAM12, CHST9, PTPRG,
DSCAM, CDH13, NAV3, TGFBI, CASC15, RASGRF2, CNTN5, STAB2, DAPK1, STARD13, KDSR, FLT1, FGF14, ITGA1, SPACA3, AKAP13, PTPRT, FBXL21P, GLI3, DNAH9, NCK2, BORCS5, TMCC3, PRKG2, BORCS8-MEF2B,
EPHX1, SGSH, PAK5, CCDC59, FRMD4B, LPL, SEC24D, ARHGAP10, GAPVD1, COG5, DIRC3, ADAM19, MED27, PTPRB, CTIF, PDE10A, SOAT2, CSRP3, GFRA2, SYNPR, RIN2, KCNJ11, SPTBN1, MAST2, METTL25,
SLC38A3, ABTB2, PTPN9, PIP5K1A, ATP1A4, FYB1, SHB, P3H2, GBP6, KCNN3, ARHGEF3, GLRA3, ZNF592, UHRF1, TAFA2, CHCHD6, CTTNBP2, LOC100505776, IST1, LIPC, EPB41L3, GRM1, MLLT3, TSHZ3, NCS1,
F13A1, MOB3B, MYO10, SIRPB2, CDK5RAP1, SLC4A7, KCNMA1, LRTM2, CHSY3, ATXN7L1, ALMS1, WRN, SLC8A3, PLXNC1, ESD, LOC100506474, SHISA6, CCDC162P, TREM1, KCTD17, LPAR5, FABP3, EDAR, SLC8A1, MMRN1,
NFASC, ALPK3, COLQ, PAK6, ELMOD2, DLGAP3, NUMB, SH3GL2, PTPRD, MRPL3, MTCL2, SIM2, ADGB, FARP1, GCM1, TSPEAR, ALOX5AP, NALCN, CNTNAP5, MEGF11, CHSY1, KLHL14, OLFM1, EIF6, SUGP1,
CACNA2D3, AGPAT4, TBX5, ENPP4, PALLD, KDM4B, LYSMD2, SPMIP3, DLC1, TTL, IGF1R, CLIC5, FMN1, PATJ, GARIN3, GRIK2, ATP2B4, TTC17, ZIC5, ETV1, LRRC8A, PRPF18, LOC401324, PTTG1, NCOR2,
BBOX1, NBAS, KLK14, C9, SUSD1, CPN1, PZP, METTL13, TGM5, RNF157, NBEA, CORO2A, RAPGEF5, PARVA, SOX13, CPNE4, TMOD2, SMCHD1, CCDC172, SELENOS, BCAS1, CAMK1D, CADPS, KIAA0319, DDX27,
LRRTM4, LTBP1, PRLR, TSHZ2, DTNB, ZNF12
